Set: carbon-nitrogen ligase activity, with glutamine as amido-N-donor (GO:0016884)
Species: Saccharomyces cerevisiae
Database: YeastEnrichr library GO Molecular Function 2018
Set type: genes annotated to a Gene Ontology molecular function

Genes (14):
ADE6, ASN1, ASN2, CPA1, CPA2, GTF1, GUA1, HER2, PET112, QNS1, SNZ2, SNZ3, URA2, YML096W
